Set: hsa-miR-1272
Species: Homo sapiens
Database: Harmonizome dataset TargetScan Predicted Conserved microRNA Targets
Description: microRNA 1272. microRNAs (miRNAs) are short (20-24 nt) non-coding RNAs that are involved in post-transcriptional regulation of gene expression in multicellular organisms by affecting both the stability and translation of mRNAs. miRNAs are transcribed by RNA polymerase II as part of capped and polyadenylated primary transcripts (pri-miRNAs) that can be either protein-coding or non-coding. The primary transcript is cleaved by the Drosha ribonuclease III enzyme to produce an approximately 70-nt stem-loop precursor miRNA (pre-miRNA), which is further cleaved by the cytoplasmic Dicer ribonuclease to generate the mature miRNA and antisense miRNA star (miRNA*) products. The mature miRNA is incorporated into a RNA-induced silencing complex (RISC), which recognizes target mRNAs through imperfect base pairing with the miRNA and most commonly results in translational inhibition or destabilization of the target mRNA. The RefSeq represents the predicted microRNA stem-loop. [provided by RefSeq, Sep 2009] (NCBI Entrez Gene Database, 100302184)
Link: http://www.targetscan.org/cgi-bin/targetscan/vert_70/targetscan.cgi?mirg=hsa-miR-1272
Set type: microRNA
Association: target gene-microRNA associations predicted using conserved miRNA seed sequences
Measurement: association by computational motif search

Genes (134):
TCERG1L, KMT5A, NCKAP1L, DIAPH2, C5orf24, HYAL3, DSG2, JAZF1, FRMD6, LYRM7, C10orf55, ZPLD1, GCC1, EFNA5, MBOAT1, AKAP6, AMBRA1, ATP11A, ATG12, GATA3, DDX46, CCDC88A, FOXN3, ZNF470, SGTB,
NOVA1, DDX50, HAPSTR1, NMT2, GATA4, UBE2B, OLFM3, ARHGAP21, LETM1, NSUN7, PRDM10, APAF1, XTBD1, STMN4, RAB6A, AP1AR, EPC2, AFG1L, RANBP3, SLC12A6, TNRC6A, XPO6, POPDC3, WASL, ECHDC2,
ATP5MK, HIPK2, NDEL1, RAB11A, COIL, SAR1B, WIPF2, PTPN11, EDAR, GPR173, UBXN7, CDK14, UCHL5, YLPM1, HIP1, DLG3, F13A1, HIVEP2, BCL11A, DACH1, SLC24A4, SEC16B, KCNN2, IGBP1, LRRC58,
RALGAPA2, MLLT3, CCL20, ERICH3, KANSL1, DCAF7, CUTC, FUT8, HIF1AN, TOR1AIP2, EML4, FLVCR1, ZNF527, ZPBP2, SLC4A8, AASDHPPT, FOXN2, BUB3, HERC3, ZMAT4, CELF2, FAM168B, AZIN1, ZDHHC21, CHD9,
ZC3H6, COPS2, REG3G, ZNF831, MAML3, ESRRG, PEAK1, NEGR1, PBRM1, EFR3A, MAP3K3, WDR36, PEX5, RNF40, HPSE2, FOXK2, DNMT3B, KLHL6, PEG10, KCNN3, SEPSECS, PDGFD, MECP2, HS6ST3, MMP24,
DGKB, ENAH, TNRC6B, SLC38A1, RC3H1, KPNA1, SRSF1, DGKG, POLR2J3
